# Bartter disease type 3

Organism: Xenopus laevis
Source: Alliance of Genome Resources disease annotations
Evidence codes: IEA electronic annotation

A Bartter disease that has material basis in homozygous or compound heterozygous mutation in the kidney chloride channel B gene (CLCNKB) on chromosome 1p36.

Associated genes (2):
- clcnkb.L (chloride channel, voltage-sensitive Kb L homeolog): implicated via orthology, IEA based on CLCNKB (Hsa)
- clcnkb.S (chloride channel, voltage-sensitive Kb S homeolog): implicated via orthology, IEA based on CLCNKB (Hsa)

Identifier: DOID:0110144
Synonyms: BARTS3; Bartter syndrome, classic; Bartter syndrome, type 3
Parent terms: is a Bartter disease
